Organism: Homo sapiens
Source: Enrichr library Rummagene signatures
Set type: gene sets mined from supplementary tables of open-access papers
Resource: https://rummagene.com/

Labelled down (210):
CDX2, CEBPD, CRY2, CTNNBIP1, DAXX, DNM2, E2F1, EGFR, EGLN2, EIF2AK4, EIF5, ELP1, EP300, ESR1, F12, F2RL1, FBXW11, FGF10, FZD2, FZD5, GSPT1, GTF2IRD1, H1-2, H2AC4, H2AC8,
HES6, HIF1A, HMGA1, HMGXB3, HNRNPA0, HNRNPAB, HNRNPR, HSF1, IGF2, ILK, IRAK1, IREB2, IRF7, JUN, KANK2, KAT5, KDM2A, KDM5C, KDM6A, KHSRP, LEFTY1, LEPR, LGR4, LMNA, LTF,
MACROH2A2, MAF1, MAML1, MAP2K3, MAP3K5, MAVS, MECP2, MED1, MED12, MEGF8, MET, MKKS, MKNK1, MKNK2, MNAT1, MNDA, MNT, MNX1, MORF4L1, MPV17L2, MRTFA, MTA1, MTA2, MYBBP1A, NAA60,
NEDD4L, NFIA, NFKB2, NFKBIL1, NFYC, NKX6-1, NOS1, NPAS2, NR2F2, NR2F6, NR5A2, ONECUT1, ORC1, P2RY1, PATZ1, PAWR, PDPK1, PDPK2P, PIM1, PINK1, PIR, PIWIL4, PKIG, PLA2G10, PLA2G1B,
PNRC1, POFUT1, POLR2H, POM121, POM121B, POM121C, POU2AF1, PPRC1, PRCC, PRDM16, PRKCSH, PRKD2, PRKDC, PSMB10, PTK2B, PTPN22, PYHIN1, RAB27A, RAF1, RALY, RB1CC1, RBM14, RBM14-RBM4, RBM15B, RBM39,
RBPJ, RBPMS2, RGS2, RHOG, RLIM, RNH1, RPL39, RPL7, RPLP0, RPLP0P6, RUVBL2, SAMHD1, SATB1, SEC16B, SETD7, SFPQ, SIRT6, SIX3, SMAD1, SMAD6, SMARCA2, SMARCD3, SMO, SMYD3, SNAPC5,
SOX8, SPRED2, SRCAP, SRPK1, SSB, STAT1, STK16, STRAP, SUPT5H, TAF11, TAF6, TAF8, TARBP2, TARS2, TBL1X, TBL1Y, TCEA3, TCF3, TEAD4, TET2, TFE3, TFPT, TGIF2, THRAP3, TICAM1,
TNFRSF1B, TNIP2, TOP1, TP53INP1, TRADD, TRIB2, TRIM11, TRIM38, TRIM8, U2AF2, UBAP2, UBXN2A, USP16, VTN, WWC1, XRCC6, YAP1, ZBTB16, ZBTB22, ZBTB45, ZBTB7A, ZFHX3, ZFP36, ZNF205, ZNF219,
ZNF324, ZNF324B, ZNF362, ZNF524, ZNF655, ZNF664, ZNF704, ZNF710, ZNF775, ZNF880

Set: PMC6547541-13059 2019 1713 MOESM2 ESM.xlsx-PageRank DN-Unnamed 32
Study: PMC6547541
